Organism: Homo sapiens
Source: Probes & Drugs

Targets (100):
- ALK (ALK receptor tyrosine kinase): biochemical pActivity 5.8
- BLK (BLK proto-oncogene, Src family tyrosine kinase): biochemical pActivity 6.3
- BRSK1 (BR serine/threonine kinase 1): biochemical pActivity 6.2
- CAMK2B (calcium/calmodulin dependent protein kinase II beta): biochemical pActivity 5.3
- CAMK2D (calcium/calmodulin dependent protein kinase II delta): biochemical pActivity 6.6
- CAMK2G (calcium/calmodulin dependent protein kinase II gamma): biochemical pActivity 6.2
- CDC42BPA (CDC42 binding protein kinase alpha): biochemical pActivity 5.3
- CDK1 (cyclin dependent kinase 1): biochemical pActivity 7.1
- CDK2 (cyclin dependent kinase 2): biochemical pActivity 7.3
- CDK5 (cyclin dependent kinase 5): biochemical pActivity 7.1
- CDK8 (cyclin dependent kinase 8): biochemical pActivity 6.5
- CDK9 (cyclin dependent kinase 9): biochemical pActivity 7.8
- CHEK1 (checkpoint kinase 1): biochemical pActivity 6.3
- CHEK2 (checkpoint kinase 2): biochemical pActivity 6.5
- CLK2 (CDC like kinase 2): biochemical pActivity 6.2
- CLK4 (CDC like kinase 4): biochemical pActivity 7.0
- CSF1R (colony stimulating factor 1 receptor): biochemical pActivity 6.5
- CSNK1A1 (casein kinase 1 alpha 1): biochemical pActivity 6.0
- CSNK1D (casein kinase 1 delta): biochemical pActivity 6.6
- CSNK1G1 (casein kinase 1 gamma 1): biochemical pActivity 6.5
- CSNK1G2 (casein kinase 1 gamma 2): biochemical pActivity 7.0
- CSNK1G3 (casein kinase 1 gamma 3): biochemical pActivity 6.4
- CSNK2A1 (casein kinase 2 alpha 1): biochemical pActivity 8.0
- DAPK3 (death associated protein kinase 3): biochemical pActivity 7.3
- DYRK1A (dual specificity tyrosine phosphorylation regulated kinase 1A): biochemical pActivity 7.0
- DYRK3 (dual specificity tyrosine phosphorylation regulated kinase 3): biochemical pActivity 6.5
- DYRK4 (dual specificity tyrosine phosphorylation regulated kinase 4): biochemical pActivity 6.3
- EGFR (epidermal growth factor receptor): biochemical pActivity 6.4
- EPHA2 (EPH receptor A2): biochemical pActivity 6.6
- ERBB4 (erb-b2 receptor tyrosine kinase 4): biochemical pActivity 6.3
- FER (FER tyrosine kinase): biochemical pActivity 7.5
- FES (FES proto-oncogene, tyrosine kinase): biochemical pActivity 8.1
- FGFR1 (fibroblast growth factor receptor 1): biochemical pActivity 6.3
- FGFR3 (fibroblast growth factor receptor 3): biochemical pActivity 6.6
- FLT1 (fms related receptor tyrosine kinase 1): biochemical pActivity 7.0
- FLT3 (fms related receptor tyrosine kinase 3): biochemical pActivity 6.7
- FRK (fyn related Src family tyrosine kinase): biochemical pActivity 7.5
- HIPK2 (homeodomain interacting protein kinase 2): biochemical pActivity 7.6
- HIPK4 (homeodomain interacting protein kinase 4): biochemical pActivity 7.2
- IGF1R (insulin like growth factor 1 receptor): biochemical pActivity 6.4
- INSR (insulin receptor): biochemical pActivity 7.0
- IRAK1 (interleukin 1 receptor associated kinase 1): biochemical pActivity 7.1
- IRAK4 (interleukin 1 receptor associated kinase 4): biochemical pActivity 6.6
- ITK (IL2 inducible T cell kinase): biochemical pActivity 6.0
- JAK2 (Janus kinase 2): biochemical pActivity 7.5
- JAK3 (Janus kinase 3): biochemical pActivity 8.0
- KDR (kinase insert domain receptor): biochemical pActivity 6.6
- KIT (KIT proto-oncogene, receptor tyrosine kinase): biochemical pActivity 6.3
- LCK (LCK proto-oncogene, Src family tyrosine kinase): biochemical pActivity 6.3
- MAP3K20 (mitogen-activated protein kinase kinase kinase 20): biochemical pActivity 5.6
- MAP4K2 (mitogen-activated protein kinase kinase kinase kinase 2): biochemical pActivity 8.5
- MAP4K4 (mitogen-activated protein kinase kinase kinase kinase 4): biochemical pActivity 7.2
- MAP4K5 (mitogen-activated protein kinase kinase kinase kinase 5): biochemical pActivity 7.0
- MAPK1 (mitogen-activated protein kinase 1): biochemical pActivity 6.3
- MAPK12 (mitogen-activated protein kinase 12): biochemical pActivity 7.5
- MAPK13 (mitogen-activated protein kinase 13): biochemical pActivity 7.1
- MAPK8 (mitogen-activated protein kinase 8): biochemical pActivity 7.82
- MAPK9 (mitogen-activated protein kinase 9): biochemical pActivity 8.8
- MAPKAPK2 (MAPK activated protein kinase 2): biochemical pActivity 5.6
- MARK3 (microtubule affinity regulating kinase 3): biochemical pActivity 6.7
- MATK (megakaryocyte-associated tyrosine kinase): biochemical pActivity 6.3
- MET (MET proto-oncogene, receptor tyrosine kinase): biochemical pActivity 6.8
- MINK1 (misshapen like kinase 1): biochemical pActivity 6.9
- MKNK2 (MAPK interacting serine/threonine kinase 2): biochemical pActivity 6.9
- NEK2 (NIMA related kinase 2): biochemical pActivity 6.1
- NEK4 (NIMA related kinase 4): biochemical pActivity 7.9
- NTRK1 (neurotrophic receptor tyrosine kinase 1): biochemical pActivity 5.7
- PAK4 (p21 (RAC1) activated kinase 4): biochemical pActivity 5.9
- PBK (PDZ binding kinase): biochemical pActivity 5.3
- PDPK1 (3-phosphoinositide dependent protein kinase 1): biochemical pActivity 7.7
- PHKG2 (phosphorylase kinase catalytic subunit gamma 2): biochemical pActivity 5.8
- PIM1 (Pim-1 proto-oncogene, serine/threonine kinase): biochemical pActivity 6.4
- PIM2 (Pim-2 proto-oncogene, serine/threonine kinase): biochemical pActivity 6.2
- PIM3 (Pim-3 proto-oncogene, serine/threonine kinase): biochemical pActivity 7.7
- PKN2 (protein kinase N2): biochemical pActivity 6.6
- PLK1 (polo like kinase 1): biochemical pActivity 7.5
- PLK3 (polo like kinase 3): biochemical pActivity 8.2
- PLK4 (polo like kinase 4): biochemical pActivity 8.1
- PRKAA1 (protein kinase AMP-activated catalytic subunit alpha 1): biochemical pActivity 6.4
- PRKACA (protein kinase cAMP-activated catalytic subunit alpha): biochemical pActivity 6.0
- PRKCD (protein kinase C delta): biochemical pActivity 5.6
- PRKCG (protein kinase C gamma): biochemical pActivity 5.6
- PRKD2 (protein kinase D2): biochemical pActivity 7.4
- PRKD3 (protein kinase D3): biochemical pActivity 7.8
- PTK6 (protein tyrosine kinase 6): biochemical pActivity 5.6
- RET (ret proto-oncogene): biochemical pActivity 7.1
- ROCK1 (Rho associated coiled-coil containing protein kinase 1): biochemical pActivity 6.6
- ROCK2 (Rho associated coiled-coil containing protein kinase 2): biochemical pActivity 6.8
- ROS1 (ROS proto-oncogene 1, receptor tyrosine kinase): biochemical pActivity 7.1
- RPS6KA3 (ribosomal protein S6 kinase A3): biochemical pActivity 6.2
- RPS6KB1 (ribosomal protein S6 kinase B1): biochemical pActivity 6.4
- SGK2 (serum/glucocorticoid regulated kinase 2): biochemical pActivity 6.7
- SLK (STE20 like kinase): biochemical pActivity 7.5
- SRC (SRC proto-oncogene, non-receptor tyrosine kinase): biochemical pActivity 6.1
- SRPK1 (SRSF protein kinase 1): biochemical pActivity 5.6
- STK17A (serine/threonine kinase 17a): biochemical pActivity 7.6
- STK3 (serine/threonine kinase 3): biochemical pActivity 6.6
- SYK (spleen associated tyrosine kinase): biochemical pActivity 8.0
- TAOK1 (TAO kinase 1): biochemical pActivity 7.0
- TYK2 (tyrosine kinase 2): biochemical pActivity 7.5

Compound: PD121561
